Organism: Homo sapiens
Source: Rat Genome Database disease ontology annotations
Evidence codes: IAGP association of genotype and phenotype

Genes annotated directly (1):
- REC114 (REC114 meiotic recombination protein): IAGP from ClinVar; IAGP from OMIM; IAGP from ClinVar PMID:25741868

Disease: oocyte/zygote/embryo maturation arrest 10
An oocyte/zygote/embryo maturation arrest that is characterized by high rates of abnormal fertilization of mature oocytes, with development of multiple pronuclei or absent pronucleus and that has material basis in homozygous mutation in the REC114 gene on chromosome 15q24.1.
Identifier: DOID:0061312
Synonyms: oocyte maturation defect 10; OOMD10; OZEMA10; REC114-related condition
Parent terms: is a autosomal recessive disease; is a oocyte/zygote/embryo maturation arrest; is a Female Infertility
